SCX (scleraxis bHLH transcription factor)
Homo sapiens, ChEA3 tissue library, ovary

Content: genes co-expressed with the factor in samples of this tissue

Co-expressed genes (300):
RP11-481A20.8, SLC7A5P2, RCC2P3, SDC4P, FEZF1, RP11-615J4.4, RP11-60C6.8, DNM1P28, GAPDHP53, RP11-81A1.3, RP11-576N17.3, RP4-666O22.3, POMC, SCB-64M4.1, RP11-748L13.2, AC005077.7, TSHZ1, RP11-690I21.1, ENO3, PRR30, AC125238.2, MAGEA13P, XYLB, EVPLL, PAF1,
ZFYVE28, RP11-400G3.5, EPB41L3, AC083862.6, TCP10L, RSRP1, GS1-542M4.3, RP11-112J1.3, MAP1LC3P, CYP4A22, MDC1, RP11-215G15.4, RP11-88L20.1, RP11-259P15.3, STRN4, TUBB3P1, CNN2P6, SELENOT, KRTAP5-8, SPEM2, C9, MRGPRD, OLIG2, CARHSP1, AC114812.9,
CTB-179I1.2, LL0XNC01-73E8.1, FAM76B, RP5-979D14.1, BNIP3P28, DNAH1, RP11-322A17.1, COX11P1, SETD5, DGKB, CDC37P1, RBM22P4, C10orf71, RP11-5N11.1, TGM7, RP11-685B14.3, ANKRD53, GPSM3, ZMYND15, ZNF736P9Y, EEF1GP5, CTD-2384B9.1, CNN2P12, RP3-347M6.3, GJA1P1,
TGM1, CLASRP, CHIC1, FCAR, UNC5A, CYP21A1P, AFF3, LBP, RP11-925D8.3, CCDC134, CICP24, FBXW4P1, ANXA8L1, PLGLA, LMNTD2, ATP5MC1P5, PCDHGB1, EXPH5, KISS1R, C6, AC007551.2, ACSM2A, RP11-753B7.2, ISOC2, RP11-375N15.1,
PNCK, AC241585.1, DUX4L46, CLEC16A, RP1-154J13.3, ACADS, CDH6, SH2B1, APOA4, RPS7P6, EIF2B2, RP11-136C24.3, FBRSL1, POM121L1P, CYP2F1, CYP2W1, PLPP3, CUX2, STPG1, WFDC10A, CLPTM1, RPL21P75, SLC29A4, TMC6, OXCT2P1,
IGHMBP2, FAM185A, SMUG1P1, ZSWIM6, CCDC9, GOSR1, IK, RP11-40A7.2, RPL21P6, FOXN3P1, YWHAQP7, IDH3A, RPL37AP1, LTB4R2, IGKV1OR2-1, HOXB1, MSANTD1, RP11-99E15.3, RP11-616L12.4, SLC16A13, NKX2-2, ZNF12, NDUFA10, REL, RP11-206P5.2,
OR52P1, RP11-293B7.1, SOX14, RP11-270M14.1, ALG1L3P, CTD-2200P10.1, SEC14L4, PGAM5P1, ACP4, ACP5, RP11-560G2.2, NXT1P1, RP11-735A19.2, C1orf167, CBS, GPT, CTD-2533K21.3, RFPL2, RP11-20I23.1, TMEM204, CTB-88F18.2, SIGLEC8, ACHE, ASPG, SLITRK2,
SH3GL1, TBXA2R, MTND3P4, ZNF653, NONOP2, SLC9A3P1, AC096582.9, BANP, WNT11, HSP90AA5P, PCDHA12, HAMP, RP11-163G10.4, BX842568.1, KLHL12, DMRTC2, MTCO1P24, PRAMEF12, GCK, TAC4, HSPB7, ESPNP, ZNF317P1, KDM2A, MOS,
SPHAR, RP11-401E5.2, NOXA1, PCMTD1P2, SAPCD2P3, ZNF112, CHST13, SSH3, PRR7, RFX4, SUZ12P1, SHE, GCNT1P3, RENBP, DBH, RP11-29H23.5, PRODH2, SYT8, RP1-283E3.4, EIF2A, ARHGAP27, PLXNA3, PCMTD1P1, AC007386.3, AGXT2,
KB-1592A4.16, SPTBN2, GPT2, CELSR2, KRT17P8, JUND, TPI1P1, RFX2, AC005838.2, NEU4, IQSEC1, LRFN5, DCP1B, SLC30A10, SBNO2, RP4-583P15.14, LIME1, PEX16, PLEKHG5, RTP2, DHODH, TOLLIP, RAMP3, RP11-820K3.4, RP11-20L24.1,
ABL2, HSD3B7, CPLANE2, IGF2, PPP1R13L, RP11-492M23.2, HSPA1B, HOXD12, CTB-47B8.5, RP11-342M1.7, SPEG, APOA5, KCNK10, PPP1R1C, SLC25A42, MT1G, SAA3P, TSSC4, AC002398.9, YJU2B, CPAMD8, WDR13, SF1, PGM5, RP11-603B24.2,
SHARPIN, LCAT, STX4, DNM1P47, LDHD, AMDHD2, TNRC18, VPS37C, GCHFR, FUOM, EPPIN, ITGB4, WAC, SERPINA11, KATNIP, SF3A3P1, RP11-278L15.6, MSTO1, LIN28AP1, C5, RP11-807H22.6, DMPK, NHERF2, RBBP8NL, GAPDHP68
